GO term: germ plasm
Species: Xenopus laevis
Database: Gene Ontology annotations
Description: Differentiated cytoplasm associated with an oocyte, egg or early embryo that will be inherited by the cells that will give rise to the germ line.
Identifier: GO:0060293
Parent terms: is a cytoplasm
Child terms with annotated genes: P granule (4)
Aspect: cellular component
Evidence codes: IDA direct assay; IEA electronic annotation

Genes annotated directly (6):
- ddx25.L (DEAD-box helicase 25 L homeolog): located in, IDA PMID:10906480
- ddx4.L (DEAD-box helicase 4 L homeolog): located in, IDA PMID:8150200
- nanos1.L (nanos homolog 1 L homeolog): located in, IDA PMID:21195170
- pgat.L (Primordial germ cell-associated transcript protein L homeolog): located in, IDA PMID:16216237; IDA PMID:9622619
- dazl.L (deleted in azoospermia-like L homeolog): located in, IDA PMID:10631166; IDA PMID:11784096; IDA PMID:9486791; IEA
- grip2.L (glutamate receptor interacting protein 2 L homeolog): located in, IDA PMID:17320814; IDA PMID:17924960; IDA PMID:17936745

Further genes annotated to more specific terms (2):
- exd1.L (exonuclease 3'-5' domain containing 1 L homeolog)
- tdrd5.L (tudor domain containing 5 L homeolog)
